microRNA set: lysosome (GO:0005764) (part 1 of 2)
Species: Homo sapiens
Database: miEAA, GO Annotations indirect mature

microRNAs (1743):
hsa-miR-649, hsa-miR-6515-3p, hsa-miR-523-5p, hsa-miR-539-3p, hsa-miR-4756-3p, hsa-miR-3610, hsa-miR-1294, hsa-miR-4482-3p, hsa-miR-1976, hsa-miR-6893-5p, hsa-miR-550b-2-5p, hsa-miR-6792-5p, hsa-miR-7848-3p, hsa-miR-516a-5p, hsa-miR-4329, hsa-miR-6801-3p, hsa-miR-4695-3p, hsa-miR-3116, hsa-miR-4498, hsa-miR-3119, hsa-miR-5189-3p, hsa-miR-4491, hsa-miR-519d-3p, hsa-miR-376b-5p, hsa-miR-5011-5p,
hsa-miR-4433a-3p, hsa-miR-580-3p, hsa-miR-144-3p, hsa-miR-378f, hsa-miR-6500-3p, hsa-miR-302f, hsa-miR-7110-5p, hsa-miR-4311, hsa-miR-4799-5p, hsa-miR-7106-5p, hsa-miR-3659, hsa-miR-4766-5p, hsa-miR-4789-3p, hsa-miR-335-3p, hsa-miR-655-5p, hsa-miR-4322, hsa-miR-7515, hsa-miR-6089, hsa-miR-6888-5p, hsa-miR-6086, hsa-miR-3133, hsa-miR-3714, hsa-miR-550a-3p, hsa-miR-6882-5p, hsa-miR-4701-3p,
hsa-let-7e-5p, hsa-miR-4285, hsa-miR-6764-5p, hsa-miR-4524a-3p, hsa-miR-4769-5p, hsa-miR-513a-3p, hsa-miR-758-3p, hsa-miR-4485-5p, hsa-miR-4778-3p, hsa-miR-526b-3p, hsa-miR-30a-5p, hsa-miR-4425, hsa-miR-5683, hsa-miR-623, hsa-miR-877-5p, hsa-miR-302a-3p, hsa-miR-153-5p, hsa-miR-8054, hsa-miR-663a, hsa-miR-4710, hsa-miR-497-3p, hsa-miR-658, hsa-miR-302d-3p, hsa-miR-6737-5p, hsa-miR-4741,
hsa-miR-6797-5p, hsa-miR-1225-3p, hsa-miR-582-3p, hsa-miR-520g-3p, hsa-miR-376a-3p, hsa-miR-92b-5p, hsa-miR-744-3p, hsa-miR-4801, hsa-miR-4720-5p, hsa-miR-1298-3p, hsa-miR-190a-3p, hsa-miR-4298, hsa-miR-4732-3p, hsa-miR-1233-3p, hsa-miR-146a-5p, hsa-miR-8083, hsa-miR-3689c, hsa-miR-6079, hsa-miR-7977, hsa-miR-30b-5p, hsa-miR-2681-3p, hsa-miR-373-5p, hsa-miR-4659b-5p, hsa-miR-26a-2-3p, hsa-miR-1271-5p,
hsa-miR-5010-5p, hsa-miR-1185-2-3p, hsa-miR-1914-3p, hsa-miR-548t-5p, hsa-miR-3160-5p, hsa-miR-3178, hsa-miR-455-3p, hsa-miR-624-5p, hsa-miR-130a-5p, hsa-miR-4768-5p, hsa-miR-548at-5p, hsa-miR-4660, hsa-miR-548p, hsa-miR-4709-5p, hsa-miR-6818-3p, hsa-miR-346, hsa-miR-653-5p, hsa-miR-3934-5p, hsa-miR-31-5p, hsa-miR-6759-5p, hsa-miR-221-3p, hsa-miR-149-5p, hsa-miR-1207-5p, hsa-miR-506-5p, hsa-miR-659-5p,
hsa-miR-216a-3p, hsa-miR-510-3p, hsa-miR-5583-3p, hsa-miR-5692c, hsa-miR-8062, hsa-miR-590-3p, hsa-miR-891b, hsa-miR-4428, hsa-miR-1224-5p, hsa-miR-3143, hsa-miR-3154, hsa-miR-6830-5p, hsa-miR-32-5p, hsa-miR-4439, hsa-miR-381-5p, hsa-miR-548aq-5p, hsa-miR-3616-5p, hsa-miR-411-5p, hsa-miR-6790-5p, hsa-miR-6130, hsa-miR-301a-3p, hsa-miR-4731-5p, hsa-miR-4523, hsa-miR-3142, hsa-miR-6810-3p,
hsa-miR-4524a-5p, hsa-miR-6824-5p, hsa-miR-29a-3p, hsa-miR-5584-3p, hsa-miR-197-3p, hsa-miR-6721-5p, hsa-miR-548f-5p, hsa-miR-6769a-5p, hsa-miR-4480, hsa-miR-15b-3p, hsa-miR-1284, hsa-miR-5092, hsa-miR-6131, hsa-miR-122-3p, hsa-miR-6511a-3p, hsa-miR-628-5p, hsa-miR-122-5p, hsa-miR-3155b, hsa-miR-6509-5p, hsa-miR-3156-3p, hsa-miR-3680-3p, hsa-miR-3196, hsa-miR-6836-3p, hsa-miR-1273h-5p, hsa-miR-4446-3p,
hsa-miR-195-3p, hsa-miR-324-3p, hsa-miR-1909-3p, hsa-miR-6780a-3p, hsa-miR-6790-3p, hsa-miR-6891-3p, hsa-miR-4423-5p, hsa-miR-517-5p, hsa-miR-15a-5p, hsa-miR-6844, hsa-miR-3174, hsa-miR-5186, hsa-miR-7973, hsa-miR-3929, hsa-miR-3622b-3p, hsa-miR-4446-5p, hsa-miR-6826-5p, hsa-miR-5739, hsa-miR-181b-2-3p, hsa-miR-105-5p, hsa-miR-6793-3p, hsa-miR-6791-5p, hsa-miR-1179, hsa-miR-625-3p, hsa-miR-1470,
hsa-miR-143-5p, hsa-miR-6515-5p, hsa-miR-4534, hsa-miR-5194, hsa-miR-7847-3p, hsa-miR-520h, hsa-miR-1224-3p, hsa-miR-4429, hsa-miR-614, hsa-miR-620, hsa-miR-3689a-5p, hsa-miR-4287, hsa-miR-4645-5p, hsa-miR-2053, hsa-miR-548av-3p, hsa-miR-143-3p, hsa-miR-6884-5p, hsa-miR-3916, hsa-miR-4697-5p, hsa-miR-543, hsa-miR-6743-5p, hsa-miR-3617-3p, hsa-miR-4536-5p, hsa-miR-608, hsa-miR-1293,
hsa-miR-6843-3p, hsa-miR-6842-3p, hsa-miR-548h-3p, hsa-miR-6875-5p, hsa-miR-1288-5p, hsa-miR-499b-3p, hsa-miR-559, hsa-miR-3622a-3p, hsa-miR-6812-3p, hsa-miR-548u, hsa-miR-2052, hsa-miR-4277, hsa-miR-634, hsa-miR-874-3p, hsa-miR-4284, hsa-miR-7111-5p, hsa-miR-5688, hsa-miR-4722-5p, hsa-miR-337-3p, hsa-miR-541-3p, hsa-miR-18a-3p, hsa-miR-766-5p, hsa-miR-3681-5p, hsa-miR-6513-5p, hsa-miR-548e-5p,
hsa-miR-5009-3p, hsa-miR-128-3p, hsa-miR-4714-5p, hsa-miR-6778-5p, hsa-miR-6806-3p, hsa-miR-519b-5p, hsa-miR-4691-3p, hsa-miR-889-3p, hsa-miR-4716-5p, hsa-miR-4717-5p, hsa-miR-1295b-3p, hsa-miR-7107-3p, hsa-miR-361-3p, hsa-miR-4305, hsa-miR-132-3p, hsa-miR-4725-3p, hsa-miR-6895-3p, hsa-miR-4662a-5p, hsa-miR-890, hsa-miR-4265, hsa-miR-3691-5p, hsa-miR-1972, hsa-miR-192-5p, hsa-miR-155-5p, hsa-miR-99a-3p,
hsa-miR-423-5p, hsa-miR-4638-5p, hsa-miR-548ax, hsa-miR-4511, hsa-miR-4252, hsa-miR-6083, hsa-miR-30b-3p, hsa-miR-1827, hsa-miR-548am-5p, hsa-miR-627-3p, hsa-miR-1915-5p, hsa-miR-8079, hsa-miR-106a-5p, hsa-miR-1226-3p, hsa-miR-140-5p, hsa-miR-328-3p, hsa-miR-7112-3p, hsa-miR-28-5p, hsa-miR-6765-5p, hsa-miR-6813-3p, hsa-miR-4745-5p, hsa-miR-1233-5p, hsa-miR-382-5p, hsa-miR-450a-2-3p, hsa-miR-4748,
hsa-miR-7-5p, hsa-miR-19a-5p, hsa-miR-3150a-3p, hsa-miR-3163, hsa-miR-1183, hsa-miR-5693, hsa-miR-6126, hsa-miR-7114-3p, hsa-miR-4505, hsa-miR-6125, hsa-miR-548s, hsa-miR-548aa, hsa-miR-588, hsa-miR-6882-3p, hsa-miR-30a-3p, hsa-miR-3914, hsa-miR-4779, hsa-miR-193b-3p, hsa-miR-4668-5p, hsa-miR-4495, hsa-miR-212-3p, hsa-miR-93-3p, hsa-miR-6715b-5p, hsa-miR-4661-5p, hsa-miR-449b-3p,
hsa-miR-5692a, hsa-miR-5690, hsa-let-7g-5p, hsa-miR-6858-3p, hsa-miR-1297, hsa-miR-4438, hsa-miR-3907, hsa-miR-583, hsa-miR-7106-3p, hsa-miR-1199-3p, hsa-miR-139-5p, hsa-miR-630, hsa-miR-6887-5p, hsa-miR-5586-3p, hsa-miR-1275, hsa-miR-6795-5p, hsa-miR-205-3p, hsa-miR-4714-3p, hsa-miR-6513-3p, hsa-miR-3928-5p, hsa-miR-6805-5p, hsa-miR-3619-5p, hsa-miR-3132, hsa-miR-8055, hsa-miR-3934-3p,
hsa-miR-6785-5p, hsa-miR-516a-3p, hsa-miR-302a-5p, hsa-miR-4784, hsa-miR-6133, hsa-miR-1587, hsa-miR-3652, hsa-miR-133a-3p, hsa-miR-1208, hsa-miR-660-5p, hsa-miR-6855-5p, hsa-miR-3691-3p, hsa-miR-6732-5p, hsa-miR-10a-5p, hsa-miR-4732-5p, hsa-miR-377-5p, hsa-miR-181c-3p, hsa-let-7f-5p, hsa-miR-496, hsa-miR-1255b-2-3p, hsa-miR-3150b-3p, hsa-miR-4726-3p, hsa-miR-6889-3p, hsa-miR-4738-3p, hsa-miR-4685-5p,
hsa-miR-4688, hsa-miR-6849-3p, hsa-miR-760, hsa-miR-17-5p, hsa-miR-1537-3p, hsa-miR-6868-5p, hsa-miR-653-3p, hsa-miR-548x-5p, hsa-miR-3660, hsa-miR-222-5p, hsa-miR-298, hsa-miR-140-3p, hsa-miR-183-3p, hsa-miR-6886-3p, hsa-miR-492, hsa-miR-6823-3p, hsa-miR-597-5p, hsa-miR-6807-5p, hsa-miR-6756-3p, hsa-miR-4445-3p, hsa-miR-297, hsa-miR-1199-5p, hsa-miR-6859-5p, hsa-miR-8067, hsa-miR-3921,
hsa-miR-6881-5p, hsa-miR-139-3p, hsa-miR-522-5p, hsa-miR-3122, hsa-miR-6741-5p, hsa-miR-4644, hsa-miR-4325, hsa-miR-3675-3p, hsa-miR-141-5p, hsa-miR-6855-3p, hsa-miR-4665-3p, hsa-miR-4527, hsa-miR-548i, hsa-miR-6763-5p, hsa-miR-3663-3p, hsa-miR-378a-3p, hsa-miR-6751-5p, hsa-miR-1180-5p, hsa-miR-107, hsa-miR-33a-3p, hsa-miR-520d-3p, hsa-miR-3157-3p, hsa-miR-152-3p, hsa-miR-6799-5p, hsa-miR-4272,
hsa-miR-1228-5p, hsa-miR-5010-3p, hsa-miR-181a-5p, hsa-miR-4797-5p, hsa-miR-487a-5p, hsa-miR-4467, hsa-miR-548az-5p, hsa-miR-548k, hsa-miR-6887-3p, hsa-miR-383-3p, hsa-miR-7158-3p, hsa-miR-4301, hsa-miR-8077, hsa-miR-6803-5p, hsa-miR-8073, hsa-miR-4731-3p, hsa-miR-4504, hsa-miR-4797-3p, hsa-miR-8053, hsa-miR-384, hsa-miR-4795-3p, hsa-miR-20a-5p, hsa-miR-6765-3p, hsa-miR-34c-5p, hsa-miR-4776-3p,
hsa-miR-3919, hsa-miR-494-5p, hsa-miR-29b-3p, hsa-miR-6748-5p, hsa-miR-4524b-3p, hsa-miR-4533, hsa-miR-4781-3p, hsa-miR-4430, hsa-miR-6735-5p, hsa-miR-6883-5p, hsa-miR-4279, hsa-miR-526b-5p, hsa-miR-5589-5p, hsa-miR-4463, hsa-miR-1286, hsa-miR-27b-5p, hsa-miR-548bb-5p, hsa-miR-331-3p, hsa-miR-5583-5p, hsa-miR-4685-3p, hsa-miR-449c-5p, hsa-miR-1295b-5p, hsa-miR-6727-3p, hsa-miR-3622b-5p, hsa-miR-18b-5p,
hsa-miR-4794, hsa-miR-6752-5p, hsa-miR-6794-3p, hsa-miR-8086, hsa-miR-3188, hsa-miR-8085, hsa-miR-548ar-3p, hsa-miR-6849-5p, hsa-miR-5091, hsa-miR-7114-5p, hsa-miR-448, hsa-miR-191-5p, hsa-miR-367-3p, hsa-miR-369-3p, hsa-miR-548c-3p, hsa-miR-3173-3p, hsa-miR-491-5p, hsa-miR-6741-3p, hsa-miR-4477b, hsa-miR-3157-5p, hsa-miR-3663-5p, hsa-miR-6731-3p, hsa-miR-518a-5p, hsa-miR-6740-3p, hsa-miR-7845-5p,
hsa-miR-8089, hsa-miR-1-3p, hsa-miR-4519, hsa-miR-433-3p, hsa-miR-196a-5p, hsa-miR-4694-3p, hsa-miR-3200-3p, hsa-miR-5585-3p, hsa-miR-6806-5p, hsa-miR-4520-3p, hsa-miR-629-3p, hsa-miR-519d-5p, hsa-miR-503-5p, hsa-miR-514a-5p, hsa-miR-4310, hsa-miR-4458, hsa-miR-764, hsa-miR-548ah-3p, hsa-miR-4718, hsa-miR-372-3p, hsa-miR-3134, hsa-miR-4683, hsa-miR-548ao-5p, hsa-miR-6851-5p, hsa-miR-4676-3p,
hsa-miR-6778-3p, hsa-miR-100-5p, hsa-miR-3074-3p, hsa-miR-6763-3p, hsa-miR-4707-3p, hsa-miR-571, hsa-miR-527, hsa-miR-548ap-3p, hsa-miR-548g-3p, hsa-miR-490-3p, hsa-miR-4783-3p, hsa-miR-23a-3p, hsa-miR-6833-5p, hsa-miR-513a-5p, hsa-miR-5692b, hsa-miR-6745, hsa-miR-6773-3p, hsa-miR-4477a, hsa-miR-16-1-3p, hsa-miR-216b-3p, hsa-miR-28-3p, hsa-miR-7156-3p, hsa-miR-6842-5p, hsa-miR-4470, hsa-miR-454-3p,
hsa-miR-6880-5p, hsa-miR-18a-5p, hsa-miR-508-3p, hsa-miR-4671-3p, hsa-miR-3925-3p, hsa-miR-6503-5p, hsa-miR-25-5p, hsa-miR-6817-5p, hsa-miR-3129-5p, hsa-miR-4489, hsa-miR-519e-5p, hsa-miR-3130-3p, hsa-miR-1251-3p, hsa-miR-548az-3p, hsa-miR-92a-3p, hsa-miR-5585-5p, hsa-miR-6819-5p, hsa-miR-3667-3p, hsa-miR-6770-3p, hsa-miR-4774-3p, hsa-miR-6760-3p, hsa-miR-4288, hsa-miR-548aj-3p, hsa-miR-6770-5p, hsa-miR-521,
hsa-miR-215-5p, hsa-miR-887-5p, hsa-miR-1306-5p, hsa-miR-367-5p, hsa-miR-744-5p, hsa-miR-195-5p, hsa-miR-548e-3p, hsa-miR-487a-3p, hsa-miR-7110-3p, hsa-miR-616-5p, hsa-miR-6857-5p, hsa-miR-6848-3p, hsa-miR-3180-3p, hsa-miR-1302, hsa-miR-223-5p, hsa-miR-1910-3p, hsa-miR-27a-3p, hsa-let-7c-3p, hsa-miR-5047, hsa-miR-374b-5p, hsa-miR-5004-5p, hsa-miR-494-3p, hsa-miR-2392, hsa-miR-4517, hsa-miR-2113,
hsa-miR-4752, hsa-miR-181b-5p, hsa-miR-5189-5p, hsa-miR-6742-3p, hsa-miR-3689a-3p, hsa-miR-570-5p, hsa-miR-548a-5p, hsa-miR-504-5p, hsa-miR-187-5p, hsa-miR-4733-3p, hsa-miR-1266-3p, hsa-miR-1238-3p, hsa-miR-4320, hsa-miR-512-5p, hsa-miR-6881-3p, hsa-miR-548ag, hsa-miR-151b, hsa-miR-3685, hsa-miR-5589-3p, hsa-miR-4675, hsa-miR-7843-3p, hsa-miR-2467-3p, hsa-miR-98-3p, hsa-miR-4665-5p, hsa-miR-3192-5p,
hsa-miR-6864-3p, hsa-miR-5196-3p, hsa-miR-4500, hsa-miR-378e, hsa-miR-362-5p, hsa-miR-548as-3p, hsa-miR-6865-5p, hsa-miR-4697-3p, hsa-miR-325, hsa-miR-632, hsa-miR-4445-5p, hsa-miR-6893-3p, hsa-miR-4499, hsa-miR-4701-5p, hsa-miR-5580-3p, hsa-miR-451a, hsa-miR-548c-5p, hsa-miR-524-5p, hsa-miR-3153, hsa-miR-511-3p, hsa-miR-4267, hsa-miR-8060, hsa-miR-3618, hsa-miR-3613-3p, hsa-miR-6761-5p,
hsa-miR-4447, hsa-miR-4442, hsa-miR-4804-3p, hsa-miR-300, hsa-miR-4733-5p, hsa-miR-4469, hsa-miR-3126-5p, hsa-miR-7153-3p, hsa-miR-1260a, hsa-miR-4281, hsa-miR-556-3p, hsa-miR-548ae-5p, hsa-miR-214-5p, hsa-miR-656-3p, hsa-miR-6808-5p, hsa-miR-4698, hsa-miR-2861, hsa-miR-4253, hsa-miR-4772-3p, hsa-miR-548y, hsa-miR-4762-3p, hsa-miR-4510, hsa-miR-378d, hsa-miR-500a-5p, hsa-miR-4747-5p,
hsa-miR-548aj-5p, hsa-miR-484, hsa-miR-126-5p, hsa-miR-3187-3p, hsa-miR-545-5p, hsa-miR-3606-3p, hsa-miR-506-3p, hsa-miR-4490, hsa-miR-424-5p, hsa-miR-3149, hsa-miR-4699-3p, hsa-miR-576-5p, hsa-miR-532-5p, hsa-miR-7111-3p, hsa-miR-5687, hsa-miR-548au-5p, hsa-miR-9-5p, hsa-miR-504-3p, hsa-miR-6743-3p, hsa-miR-1301-3p, hsa-miR-6735-3p, hsa-miR-6848-5p, hsa-miR-3939, hsa-miR-29c-3p, hsa-miR-4689,
hsa-miR-564, hsa-miR-3064-3p, hsa-miR-219b-3p, hsa-miR-375-3p, hsa-miR-363-3p, hsa-miR-6895-5p, hsa-miR-2467-5p, hsa-miR-4492, hsa-miR-8082, hsa-miR-578, hsa-miR-6758-3p, hsa-miR-6841-3p, hsa-miR-6772-3p, hsa-miR-552-5p, hsa-miR-586, hsa-miR-6798-5p, hsa-miR-3135b, hsa-miR-759, hsa-miR-6736-5p, hsa-miR-6876-5p, hsa-miR-34b-3p, hsa-miR-548j-5p, hsa-miR-24-1-5p, hsa-miR-4653-3p, hsa-miR-659-3p,
hsa-miR-186-3p, hsa-miR-410-3p, hsa-miR-501-5p, hsa-miR-4638-3p, hsa-miR-4656, hsa-miR-5587-3p, hsa-miR-3162-5p, hsa-miR-520b-3p, hsa-miR-95-3p, hsa-miR-548ad-5p, hsa-miR-1244, hsa-miR-378a-5p, hsa-miR-130a-3p, hsa-miR-4426, hsa-miR-1255a, hsa-miR-4771, hsa-miR-4643, hsa-miR-631, hsa-miR-2681-5p, hsa-miR-4294, hsa-miR-214-3p, hsa-miR-3928-3p, hsa-miR-365b-5p, hsa-miR-4435, hsa-miR-15b-5p,
hsa-miR-222-3p, hsa-miR-449b-5p, hsa-miR-6829-3p, hsa-miR-550a-5p, hsa-miR-6840-3p, hsa-miR-3605-5p, hsa-miR-591, hsa-miR-4768-3p, hsa-miR-8071, hsa-miR-6788-5p, hsa-miR-675-5p, hsa-miR-766-3p, hsa-miR-4420, hsa-miR-548bb-3p, hsa-miR-6861-5p, hsa-miR-3129-3p, hsa-miR-3180, hsa-miR-6795-3p, hsa-miR-1236-5p, hsa-miR-4673, hsa-miR-24-2-5p, hsa-miR-449a, hsa-miR-342-3p, hsa-miR-30d-3p, hsa-miR-495-3p,
hsa-miR-548h-5p, hsa-miR-338-5p, hsa-miR-6791-3p, hsa-miR-2276-5p, hsa-miR-1229-3p, hsa-miR-376a-5p, hsa-miR-548x-3p, hsa-miR-6780b-5p, hsa-miR-5007-5p, hsa-miR-34a-5p, hsa-miR-4516, hsa-miR-4662b, hsa-miR-4789-5p, hsa-miR-29b-1-5p, hsa-miR-3121-5p, hsa-miR-183-5p, hsa-miR-5582-5p, hsa-miR-3617-5p, hsa-miR-6884-3p, hsa-miR-124-3p, hsa-miR-6789-5p, hsa-miR-4670-3p, hsa-miR-593-5p, hsa-miR-30c-1-3p, hsa-miR-4421,
hsa-miR-548o-5p, hsa-miR-133b, hsa-miR-7854-3p, hsa-miR-3180-5p, hsa-miR-4432, hsa-miR-6747-5p, hsa-miR-4758-3p, hsa-miR-4715-3p, hsa-miR-6815-5p, hsa-miR-146a-3p, hsa-miR-6811-3p, hsa-miR-371a-5p, hsa-miR-4258, hsa-miR-203b-3p, hsa-miR-365a-5p, hsa-miR-8064, hsa-miR-6766-5p, hsa-miR-4740-3p, hsa-miR-23c, hsa-miR-4538, hsa-miR-891a-3p, hsa-miR-4668-3p, hsa-miR-4655-5p, hsa-miR-5197-5p, hsa-miR-4634,
hsa-miR-6734-5p, hsa-miR-6127, hsa-miR-126-3p, hsa-miR-6820-5p, hsa-miR-378c, hsa-miR-548ay-3p, hsa-miR-939-3p, hsa-miR-5702, hsa-miR-5089-5p, hsa-miR-1270, hsa-miR-138-5p, hsa-miR-627-5p, hsa-miR-3064-5p, hsa-miR-1910-5p, hsa-miR-502-5p, hsa-miR-377-3p, hsa-miR-6757-5p, hsa-miR-4328, hsa-miR-2115-3p, hsa-miR-3191-3p, hsa-miR-6510-5p, hsa-miR-6812-5p, hsa-miR-603, hsa-miR-3668, hsa-miR-516b-5p,
hsa-miR-1185-5p, hsa-miR-150-5p, hsa-miR-1200, hsa-miR-20b-5p, hsa-miR-615-3p, hsa-miR-3913-5p, hsa-miR-500a-3p, hsa-miR-4487, hsa-miR-6783-5p, hsa-miR-4663, hsa-miR-365b-3p, hsa-miR-1261, hsa-miR-3614-5p, hsa-miR-595, hsa-miR-4292, hsa-miR-551b-5p, hsa-miR-145-3p, hsa-miR-6894-5p, hsa-miR-7849-3p, hsa-miR-130b-5p, hsa-miR-4692, hsa-miR-888-5p, hsa-miR-605-5p, hsa-miR-302c-5p, hsa-miR-493-3p
